NMS (Homo sapiens): relations recorded in curated interaction databases

NMS interacts with ADGRV1 (BioGRID) [PMID 33961781]; BCHE (BioGRID) [PMID 33961781]; BTD (BioGRID) [PMID 33961781]; CACNA2D1 (BioGRID) [PMID 33961781]; CACNA2D2 (BioGRID) [PMID 33961781]; CD109 (BioGRID) [PMID 33961781]; CERCAM (BioGRID) [PMID 33961781]; COL14A1 (BioGRID) [PMID 33961781]; CYS1 (BioGRID) [PMID 33961781]; EDEM1 (BioGRID) [PMID 33961781]; FRAS1 (BioGRID) [PMID 33961781]; FUT11 (BioGRID) [PMID 33961781]; INSR (BioGRID) [PMID 33961781]; LNPEP (BioGRID) [PMID 33961781]; LRP1B (BioGRID) [PMID 33961781]; LRP5 (BioGRID) [PMID 33961781]; LRP6 (BioGRID) [PMID 33961781]; MANBA (BioGRID) [PMID 33961781]; NLGN2 (BioGRID) [PMID 33961781]; NMUR1 (HPRD) [PMID 15635449]; PCYOX1L (BioGRID) [PMID 33961781]; PLTP (BioGRID) [PMID 33961781]; RNF123 (BioGRID) [PMID 33961781]; TCTN1 (BioGRID) [PMID 33961781]; UBAC1 (BioGRID) [PMID 33961781].
NMS interacts with VSIG8 (BioGRID) [PMID 33961781]; WDR47 (BioGRID) [PMID 33961781].